Organism: Drosophila melanogaster
Source: Gene Ontology annotations
Aspect: biological process
Evidence codes: IDA direct assay; IGI genetic interaction; IMP mutant phenotype; NAS non-traceable author statement

Genes annotated directly (13):
- Atpalpha (Na pump alpha subunit): involved in, IMP PMID:11691629; IMP PMID:12598616; IMP PMID:8110464
- eas (easily shocked): involved in, IGI with kcc PMID:16943550; IMP PMID:7932299
- Gad1 (Glutamic acid decarboxylase 1): involved in, IGI with kcc PMID:16943550
- gish (gilgamesh): involved in, IMP PMID:23797108
- jbug (jitterbug): involved in, IGI with kcc PMID:16943550
- jus (julius seizure): involved in, IMP PMID:12454073; IGI with kcc PMID:16943550
- kcc (kazachoc): involved in, IMP PMID:12454073; IMP PMID:16943550
- pain (painless): involved in, NAS PMID:12814565
- para (paralytic): involved in, IGI with kcc PMID:16943550; IMP PMID:7932299
- Rdl (Resistant to dieldrin): involved in, IGI with kcc PMID:16943550
- tko (technical knockout): involved in, IMP PMID:7932299
- TotA (Turandot A): involved in, IDA PMID:11369236
- Tpi (Triose phosphate isomerase): involved in, IMP PMID:16980388

Further genes annotated to more specific terms (30):
- rpk (ripped pocket)
- Piezo (piezo)
- nan (nanchung)
- tutl (turtle)
- nompC (no mechanoreceptor potential C)
- ppk19 (pickpocket 19)
- Gat (GABA transporter)
- brv3 (brivido-3)
- brv2 (brivido-2)
- Fmr1 (Fragile X messenger ribonucleoprotein 1)
- brv1 (brivido-1)
- Dnai2 (dynein, axonemal, intermediate chain 2)
- Ptp61F (Protein tyrosine phosphatase 61F)
- Tmem63 (Transmembrane protein 63)
- Root (Rootletin)
- btv (beethoven)
- Dscam1 (Down syndrome cell adhesion molecule 1)
- ppk26 (pickpocket 26)
- nrv3 (nervana 3)
- Dnah3 (dynein, axonemal, heavy chain 3)
- ppk (pickpocket)
- Pzl (Piezo-like)
- DCX-EMAP (Doublecortin-domain-containing echinoderm-microtubule-associated protein)
- Tmc (Transmembrane channel-like)
- zip (zipper)
- Pkd2 (Polycystic kidney disease 2)
- iav (inactive)
- GABA-B-R2 (metabotropic GABA-B receptor subtype 2)
- TrpA1 (Transient receptor potential cation channel A1)
- hmw (hemingway)

GO term: response to mechanical stimulus
Any process that results in a change in state or activity of a cell or an organism (in terms of movement, secretion, enzyme production, gene expression, etc.) as a result of a mechanical stimulus.
Identifier: GO:0009612
Synonyms: mechanical stimulus response
Parent terms: is a response to external stimulus; is a response to abiotic stimulus
Child terms with annotated genes: mechanosensory behavior (16); response to auditory stimulus (8); detection of mechanical stimulus (18); cellular response to mechanical stimulus (9)
